GO term: ciliary pocket membrane
Species: Gallus gallus
Database: Gene Ontology annotations
Description: That part of the plasma membrane found in the ciliary pocket (also called flagellar pocket).
Identifier: GO:0020018
Synonyms: cilial pocket membrane; cilium pocket membrane; flagellar pocket membrane
Parent terms: is a ciliary membrane; part of ciliary pocket
Aspect: cellular component
Evidence codes: IEA electronic annotation

Genes annotated directly (2):
- EHD3 (EH domain containing 3): located in, IEA
- SNAP29 (synaptosome associated protein 29): located in, IEA
